Organism: Mus musculus
Source: MSigDB 2026.2.Mm, GO biological process

Members (36):
Slc30a7, Pik3c2a, Ap3b1, Slc39a2, Slc39a9, Slc1a1, Tmem163, Slc39a5, Trpm2, Slc30a10, Slc39a6, Slc30a2, Slc39a13, Trpm3, Slc39a3, Slc30a4, Slc11a1, Slc39a4, Slc39a8, Slc39a14, Ap3b2, Slc30a3, Slc30a5, Slc30a8, Mt3,
Slc30a6, Slc30a9, Slc39a12, Slc39a10, Slc39a1, Trpm7, Slc11a2, Slc30a1, Slc39a7, Ap3d1, Slc39a11

Set: GOBP_ZINC_ION_TRANSPORT
zinc ion transport
Exact source: GO:0006829
